familial hyperinsulinemic hypoglycemia 8
Rattus norvegicus, Alliance of Genome Resources disease annotations

A hyperinsulinemic hypoglycemia characterized by protein-related hypoglycemia and persistent mild hyperammonemia and that has material basis in homozygous mutation in the SLC25A36 gene on chromosome 3q23.

Identifier: DOID:0081328
Synonyms: HHF8
Parent terms: is a autosomal recessive disease; is a hyperinsulinemic hypoglycemia
Evidence codes: IEA electronic annotation

Associated genes (3):
- Slc25a36 (solute carrier family 25 member 36): implicated via orthology, IEA based on RIM2 (Sce), SLC25A36 (Hsa)
- Slc25a36-ps1 (solute carrier family 25 member 36, pseudogene 1): implicated via orthology, IEA based on RIM2 (Sce)
- Slc25a36l1 (solute carrier family 25 (pyrimidine nucleotide carrier ), member 36-like 1): implicated via orthology, IEA based on RIM2 (Sce), SLC25A36 (Hsa)
